Organism: Schizosaccharomyces pombe
Source: Gene Ontology annotations
Aspect: cellular component
Evidence codes: IBA biological aspect of ancestor; IEA electronic annotation; ISO sequence orthology

Genes annotated directly (4):
- yap18 (ENTH/VHS domain protein): is active in, IBA | located in, IEA
- any1 (arrestin-related substrate adaptor Any1): is active in, ISO
- SPOM_SPAC824.09C (GTPase-activating protein): is active in, ISO
- end4 (clathrin adaptor End4): is active in, IBA

Further genes annotated to more specific terms (17):
- apl1 (AP-2 adaptor complex subunit Apl1)
- clc1 (clathrin light chain Clc1)
- chc1 (clathrin heavy chain Chc1)
- apl5 (AP-3 adaptor complex subunit Apl5)
- ent3 (ENTH/VHS domain-containing protein Ent3)
- ent1 (epsin)
- bch1 (ChAPs family protein)
- dnf1 (P-type ATPase)
- aps2 (AP-2 adaptor complex subunit Aps2)
- vas2 (AP-1 complex subunit sigma)
- apm4 (AP-2 adaptor complex subunit Apm4)
- apl3 (AP-2 adaptor complex subunit Alp3)
- apl6 (AP-3 adaptor complex subunit Apl6)
- apl4 (AP-1 complex subunit gamma)
- apl2 (AP-1 adaptor complex beta subunit Apl2)
- apm1 (AP-1 complex subunit mu)
- cfr1 (CHS5-like protein Cfr1)

GO term: clathrin-coated vesicle
A vesicle with a coat formed of clathrin connected to the membrane via one of the clathrin adaptor complexes.
Identifier: GO:0030136
Parent terms: is a coated vesicle
Child terms with annotated genes: trans-Golgi network transport vesicle (13); clathrin-coated vesicle membrane (14); clathrin-coated endocytic vesicle (4)
